mitotic metaphase chromosome alignment
Danio rerio, ZFIN single-gene phenotypes, by affected structure or process

A chromosome localization process whereby chromosomes are positioned in a specific order and orientation at the metaphase plate (spindle equator), during mitotic chromosome segregation. This alignment ensures that each daughter cell will receive the correct number of chromosomes during cell division.

Identifier: GO:0007080
Parent terms: is a metaphase chromosome alignment; is a mitotic cell cycle process; part of mitotic sister chromatid segregation
Aspect: biological process

Genes whose perturbation gives this phenotype (5):
- aurka (aurora kinase A): (process quality) snu1Tg + MO1-aurka ZDB-PUB-130204-4
- birc5b (baculoviral IAP repeat containing 5b): (disrupted) birc5b<p1aiue> ZDB-PUB-130605-11
- dync1li2 (dynein, cytoplasmic 1, light intermediate chain 2): (process quality) TU + MO2-dync1li2 ZDB-PUB-161224-20
- plk1 (polo-like kinase 1 (Drosophila)): (disrupted) snu1Tg + MO2-plk1 ZDB-PUB-100621-32; (disrupted) WT + MO2-plk1 ZDB-PUB-100621-32
- stil (STIL centriolar assembly protein): (disrupted) stil<cz65/cz65> (AB) ZDB-PUB-070629-19; (disrupted) stil<cz299/cz299> (AB) ZDB-PUB-070629-19
